GO term: N-acetylmannosamine metabolic process
Species: Mus musculus
Database: Gene Ontology annotations
Description: The chemical reactions and pathways involving N-acetylmannosamine, the acetylated derivative of mannosamine, 2-amino-2-deoxymannose.
Identifier: GO:0006051
Synonyms: N-acetylmannosamine metabolism
Parent terms: is a amino sugar metabolic process
Aspect: biological process
Evidence codes: ISO sequence orthology

Genes annotated directly (1):
- Renbp (renin binding protein): involved in, ISO
